CNTF (Homo sapiens): relations recorded in curated interaction databases

CNTF interacts with AK8 (IntAct/BioGRID) [PMID 32296183]; APOE (BIND/IntAct/HPRD) [PMID 9236223, 32814053]; APP (IntAct) [PMID 32814053]; CHM (IntAct/BioGRID) [PMID 28514442, 33961781]; CNTFR (IntAct/DIP/BioGRID/HPRD) [PMID 7539796, 7810882, 8627290, 11464862, 18775332, 20584990]; CORO7 (IntAct/BioGRID) [PMID 28514442, 33961781]; CYSRT1 (IntAct/BioGRID) [PMID 32296183]; EGFR (BioGRID) [PMID 28065597]; EIF3E (IntAct/BioGRID) [PMID 17353931]; EXT1 (IntAct/BioGRID) [PMID 17353931]; EXT2 (IntAct/BioGRID) [PMID 17353931]; FEM1B (IntAct/BioGRID) [PMID 28514442]; GULP1 (BioGRID) [PMID 33961781]; ICA1 (IntAct/BioGRID) [PMID 17353931]; IL6R (BioGRID/HPRD) [PMID 1281789, 12643274]; IL6ST (IntAct/HPRD) [PMID 12643274, 16051226, 18775332]; KRT31 (IntAct/BioGRID) [PMID 32296183]; KRT40 (IntAct/BioGRID) [PMID 25416956]; LIFR (IntAct/DIP/HPRD) [PMID 10207005, 12643274, 16051226, 18775332]; LRPAP1 (IntAct) [PMID 20584990]; LRPPRC (HPRD) [PMID 11464862]; NDUFAB1 (IntAct/BioGRID) [PMID 32296183]; RBM12 (IntAct/BioGRID) [PMID 28514442]; RDM1 (IntAct/BioGRID) [PMID 32296183]; S100A1 (BioGRID) [PMID 34933172].
CNTF interacts with S100A6 (BioGRID) [PMID 34933172]; S100P (BioGRID) [PMID 34933172]; SORT1 (IntAct) [PMID 20584990]; STK16 (IntAct/BioGRID) [PMID 17353931]; TEPSIN (IntAct/BioGRID) [PMID 32296183]; TRIP6 (IntAct/BioGRID) [PMID 25416956]; VHL (IntAct/BioGRID) [PMID 17353931].
CNTF is in a complex with CNTFR (CORUM) [PMID 8385113]; IL6ST (CORUM) [PMID 8385113]; LIFR (CORUM) [PMID 8385113].